Phenotype: Lactose intolerance
Species: Homo sapiens
Database: Human Phenotype Ontology gene annotations
Description: An inability to digest lactose.
Identifier: HP:0004789
Synonyms: Milk intolerance
Parent terms: is a Malabsorption

Genes with this phenotype in their diseases (6):
- FLNA (filamin A): Melnick-Needles syndrome (OMIM:309350, 1/1)
- LCT (lactase): congenital lactase deficiency (OMIM:223000)
- MCM6 (minichromosome maintenance complex component 6): Lactose Intolerance, Adult Type (OMIM:223100)
- MTOR (mechanistic target of rapamycin kinase): Macrocephaly-intellectual disability-neurodevelopmental disorder-small thorax syndrome (ORPHA:457485, occasional)
- PGM3 (phosphoglucomutase 3): PGM3-CDG (ORPHA:443811, occasional)
- SATB1 (SATB homeobox 1): KOHLSCHUTTER-TONZ SYNDROME-LIKE (OMIM:619229, 2/25)
